regulation of secretion
Candida dubliniensis CD36, Gene Ontology annotations

Any process that modulates the frequency, rate or extent of the controlled release of a substance from a cell or a tissue.

Identifier: GO:0051046
Parent terms: is a regulation of transport
Regulates: regulates secretion
Child terms with annotated genes: positive regulation of secretion (2); regulation of secretion by cell (3)
Aspect: biological process
Evidence codes: IEA electronic annotation

Genes annotated directly: acts upstream of or within, IEA (4):
CSC25, CYR1, TPK1, TPK2

Further genes annotated to more specific terms (3):
- CBK1 (serine/threonine protein kinase)
- CDC42 (Rho family GTPase)
- YPT31 (Rab family GTPase)
